Organism: Homo sapiens
Source: miEAA, NPInter precursor

microRNAs (2):
hsa-mir-6766, hsa-mir-6807

microRNA set: LINC00665
